Genes with Mutations in Cancer-Associated Histone Deacetylation
Homo sapiens, Enrichr library Elsevier Pathway Collection

Set type: genes taking part in a curated pathway
Resource: http://www.transgene.ru/disease-pathways/

Genes (13):
- HDAC2 (histone deacetylase 2)
- SIRT6 (sirtuin 6)
- SIRT7 (sirtuin 7)
- NCOA1 (nuclear receptor coactivator 1)
- EP300 (EP300 lysine acetyltransferase)
- KAT6B (lysine acetyltransferase 6B)
- KAT6A (lysine acetyltransferase 6A)
- KAT5 (lysine acetyltransferase 5)
- NCOA3 (nuclear receptor coactivator 3)
- KAT2B (lysine acetyltransferase 2B)
- CREBBP (CREB binding lysine acetyltransferase)
- HDAC4 (histone deacetylase 4)
- SIRT3 (sirtuin 3)
